Organism: Homo sapiens
Source: ChEA3 tissue library, lung
Content: genes co-expressed with the factor in samples of this tissue

Co-expressed genes (300):
CDH24, VCX, COL2A1, DCAF12L1, HELT, POU2AF3, UTS2R, TUBB2B, TFAP2B, ADGRB2, ACTG1P22, KRT28, MSX2, RGS21, PCDH19, LILRP1, AMY2A, CBX2, PCSK1, AP002530.2, DLX5, FOXI1, CPE, TMEM183AP1, DHX9,
HOXD13, CDH22, MEX3A, CBS, COL25A1, ZCCHC12, MTA2, ADNP2, NUF2, PARP1, IPO9, CERS6, LMNB1, MARCKSL1, SEPHS1, TMEFF2, LRRTM3, HMGB3, CENPF, HNRNPA1, RCC2, HMGN5, OR2H2, HMGB3P10, SUPT16H,
MDK, B4GALNT4, PCDHB2, PPFIA3, BUB1B, PDCL2, PDE10A, ANP32E, RP11-344E13.1, ZNF285BP, HMX1, PODXL2, RAC3, BPIFB2, SPINDOC, GTF3C4, GRIK2, FOXD4L1, HOXC10, LAPTM4B, C22orf31, SOX9, CNGA3, EFNB3, RP11-488L18.6,
RNF183, GBX1, TUBB, PAK6, CCAR2, FSTL4, DUSP9, OR2H5P, FEN1, H3-3A, PIRT, NKX3-2, CDK2, AC009336.19, RORB, DHX15, UBQLN4, GPR161, PPM1AP1, PRCC, LL0XNC01-240C2.1, HDAC2, NUP210, TMEM229A, HOXC9,
C1QL4, GANAB, PCDHA2, GTSE1, GRIN1, PRRC2A, KIF18B, CIT, GALNT14, TIMELESS, SMC1A, B4GALNT1, CDCA5, ESPL1, RP11-1081M5.3, ZNF519P4, PHB1P6, GPR62, ZWINT, DYNC1I1, TACC3, MYEF2, LRIT3, PLCB1, FBXO41,
SRRM5, AL022345.7, RP11-38J22.2, NUSAP1, NUP160, VENTXP3, SOX4, FANCG, GOLM1, CRACD, CCT3, SMG7, CENPL, UBE2QL1, MSH2, CALCA, NUP188, CKAP2L, LIN9, E2F3, SPTBN2, UBE2Q1, BAZ1B, PNN, TMEM106C,
RP11-66N11.6, RP11-419C19.3, NKX2-5, FOXRED2, MRPL40P1, ADGRA3, EZH2, HNRNPR, ZBTB39, AL022345.10, CBX8, PLK4, IQGAP3, HMGN1P13, VGF, FOXM1, FOXI3, UCK1, POU4F3, SSRP1, MSTN, RABL6, AC017104.4, PCDHA3, CDC25A,
NSD2, FBXO5, SOWAHA, KIFC1, EEF1G, RP4-612B18.3, SNRNP200, SCRIB, CNP, PRC1, MAN1B1, KHDRBS1, SCN4A, ST8SIA2, SPINK6, CENPU, APEX1, C2CD4C, MCM7, ADAMTS3, FANCI, HNRNPA0, ASIC1, CAMSAP1, RP11-565J7.1,
ASPM, CADM4, LRRIQ4, AP001331.1, NXPH4, AHCTF1, INTS7, DHX30, DHX40, RPRD1A, INCENP, PCDHB6, HNRNPD, GPR50, HDGF, RPS15AP36, BCL9, DTL, SRSF1, CBX1, HOMER2P1, RECQL4, MKX, TPR, XPO7,
YWHAG, TCF3, DARS2, HMX3, TDG, PAICS, DDX23, CHD4, RP4-597N16.1, SMG5, FAM168B, YBX2, RUMY3, BPIFA2, FOXD4L6, GTF2IP6, CTD-3030D20.1, FAM111B, NCAPD3, TONSL, SUZ12, AADAT, RMI1, NONO, CCNE1,
TTK, SEPTIN14P12, PFKM, SAE1, PRMT5, MREGP1, KLHL17, GLRB, RACGAP1, KMT5A, RBM15B, HMGB2, ENTR1, WDR5, SMPD4, BCL7A, MTA1, NEMP1, SZRD1, HNRNPC, CALCR, ACTG1, CPSF1, RPL7A, METTL13,
ILF3, SPAG5, XRCC6, PLCB3, RP11-337C18.4, CORT, UBTF, CS, LPGAT1, LLNLF-191C12.1, C8orf33, PYCR1, UBFD1, AC018641.7, ATP5F1B, RP11-244E17.1, SNRPFP2, DIRAS1, OR11M1P, SMARCB1, XRCC5, ENC1, SMARCD1, TICRR, RP11-197B12.1

Transcription factor: PITX2 (paired like homeodomain 2)
